Organism: Homo sapiens
Source: Harmonizome dataset DisGeNET Gene-Phenotype Associations
Set type: phenotype
Association: gene-phenotype associations curated from genetic association studies
Measurement: genetic association by data aggregation from genome-wide association and other genetic association studies

Genes (32):
CYP3A4 SELENBP1 ESR1 TACR3 CXCL8 CCHCR1 ADIPOQ UCN3 NOS3 SLC50A1 ESR2 SLC6A2 LEP HIF1A SLC6A4 TAC3 ANXA13 CALCA GAD1 CYP2D6 AHR CYP1A1 SHBG S100A12 SULT1A1
COMT CYP17A1 PPIG TNF CYP1B1 CYP19A1 LALBA

Set: Hot Flushes
Link: https://www.disgenet.org/browser/0/1/0/C0600142
